Relations of Homo sapiens RAB27A in MSigDB transcription factor motif sets, through Pathway Commons

RAB27A has its expression controlled by NF1; NHLH1; NKX2-1; REPIN1; RUNX2; SP1; SREBF1; SRF; TAL1; TCF3; TCF4; TFAP4.